# regulation of calcineurin-NFAT signaling cascade

Organism: Rattus norvegicus
Source: Gene Ontology annotations
Aspect: biological process
Evidence codes: IBA biological aspect of ancestor; IEA electronic annotation; ISO sequence orthology

Any process that modulates the frequency, rate or extent of the calcineurin-NFAT signaling cascade.

Genes annotated directly (1):
- Efhb (EF hand domain family, member B): involved in, IBA; IEA; ISO

Genes annotated directly: acts upstream of or within, ISO (5):
- Plcg2 (phospholipase C, gamma 2)
- Mir1a-1 (microRNA 1a-1)
- Mir1 (microRNA 1)
- Nfat5 (nuclear factor of activated T-cells 5)
- Clec7a (C-type lectin domain containing 7A)

Further genes annotated to more specific terms (34):
Mtor, Tbc1d10c, Mir19a, Cib1, Ptbp1, Cmya5, Nrg1, Dyrk2, Rcan1, Actn3, Tnf, Igf1, Lmcd1, Akap5, C16h10orf71, Chp1, Slc9a1, Homer2, Homer3, Atp2b4, Slc12a1, LOC120102456, Fhl2, Myoz2, Akap6,
Prnp, Cherp, Myoz1, Camta1, Erbb3, Mapk7, Sppl3, Chp2, Gsk3b

Identifier: GO:0070884
Synonyms: regulation of calcineurin-NFAT signalling cascade
Parent terms: is a regulation of calcineurin-mediated signaling
Regulates: regulates calcineurin-NFAT signaling cascade
Child terms with annotated genes: negative regulation of calcineurin-NFAT signaling cascade (17); positive regulation of calcineurin-NFAT signaling cascade (18)
